Organism: Homo sapiens
Source: Harmonizome dataset Reactome Pathways 2014
Set type: pathway

Genes (17):
WASL, PRKG2, NOS3, CAV1, ZDHHC21, NOSTRIN, DHFR, SPR, AKT1, CALM1, GCHFR, DNM2, LYPLA1, NOSIP, GCH1, HSP90AA1, PTS

Gene list: Metabolism of nitric oxide
Link: http://www.reactome.org/PathwayBrowser/#/R-HSA-202131
